# PMC10290283-biol-2022-0622-sm3.pdf-382-FOXR1 FOXR1

Organism: Homo sapiens
Source: Enrichr library Rummagene transcription factors
Set type: gene sets mined from supplementary tables of open-access papers
Resource: https://rummagene.com/

Genes (43):
- ANAPC5 (anaphase promoting complex subunit 5)
- ATXN2L (ataxin 2 like)
- BSCL2 (BSCL2 lipid droplet biogenesis associated, seipin)
- CA11 (carbonic anhydrase 11 (inactive))
- CALR3 (calreticulin 3)
- CDC37L1 (cell division cycle 37 like 1, HSP90 cochaperone)
- CGRRF1 (cell growth regulator with ring finger domain 1)
- CHPF2 (chondroitin polymerizing factor 2)
- CHRNA5 (cholinergic receptor nicotinic alpha 5 subunit)
- DDN (dendrin)
- FBXL18 (F-box and leucine rich repeat protein 18)
- IKZF1 (IKAROS family zinc finger 1)
- LONP2 (lon peptidase 2, peroxisomal)
- MAP2K2 (mitogen-activated protein kinase kinase 2)
- MRPS11 (mitochondrial ribosomal protein S11)
- MRPS17 (mitochondrial ribosomal protein S17)
- NAT10 (N-acetyltransferase 10)
- PACC1 (proton activated chloride channel 1)
- PDLIM5 (PDZ and LIM domain 5)
- PPP1R8 (protein phosphatase 1 regulatory subunit 8)
- PTGES (prostaglandin E synthase)
- RASGRP1 (RAS guanyl releasing protein 1)
- RCBTB1 (RCC1 and BTB domain containing protein 1)
- SIPA1L3 (signal induced proliferation associated 1 like 3)
- SLC35A4 (solute carrier family 35 member A4)
- SPACA4 (sperm acrosome associated 4)
- STRIP1 (striatin interacting protein 1)
- TKT (transketolase)
- TRMT61A (tRNA methyltransferase 61A)
- UBAP2 (ubiquitin associated protein 2)
- UBE3B (ubiquitin protein ligase E3B)
- USH2A (usherin)
- ZFP37 (ZFP37 zinc finger protein)
- ZNF117 (zinc finger protein 117)
- ZNF490 (zinc finger protein 490)
- ZNF595 (zinc finger protein 595)
- ZNF708 (zinc finger protein 708)
- ZNF716 (zinc finger protein 716)
- ZNF718 (zinc finger protein 718)
- ZNF726 (zinc finger protein 726)
- ZNF728 (zinc finger protein 728)
- ZNF732 (zinc finger protein 732)
- ZNF90 (zinc finger protein 90)

Study: PMC10290283
